ID3
Homo sapiens, miEAA, miRTarBase mature

microRNAs (31):
- hsa-miR-1200
- hsa-miR-1207-5p
- hsa-miR-124-3p
- hsa-miR-205-3p
- hsa-miR-29a-3p
- hsa-miR-29b-3p
- hsa-miR-29c-3p
- hsa-miR-3202
- hsa-miR-338-3p
- hsa-miR-3663-3p
- hsa-miR-3925-3p
- hsa-miR-4324
- hsa-miR-4474-5p
- hsa-miR-4476
- hsa-miR-4733-3p
- hsa-miR-4762-5p
- hsa-miR-4763-3p
- hsa-miR-5002-5p
- hsa-miR-520h
- hsa-miR-544b
- hsa-miR-6132
- hsa-miR-634
- hsa-miR-6513-3p
- hsa-miR-665
- hsa-miR-6721-5p
- hsa-miR-6836-5p
- hsa-miR-6876-5p
- hsa-miR-7151-5p
- hsa-miR-7515
- hsa-miR-766-3p
- hsa-miR-7855-5p
